Set: GOBP_LIPOPROTEIN_METABOLIC_PROCESS
Species: Homo sapiens
Database: MSigDB 2026.2.Hs, GO biological process
Description: lipoprotein metabolic process
Exact source: GO:0042157

Members (79):
PPARA, ZDHHC5, RB1CC1, OLR1, ITGAV, ULK1, RAB3GAP2, ATG7, ZDHHC15, APOL1, ZDHHC11, ABHD17A, ATG16L1, RABL3, ZDHHC23, LCAT, APOD, APOA2, PPT1, ZDHHC14, RAB3GAP1, APOA1, LYPLA1, NPC1L1, SAMD1,
ZDHHC18, LEP, HHATL, PPM1A, GPLD1, ZDHHC9, ITGB3, ATG13, ABHD10, ZDHHC21, MBOAT4, APP, ANGPTL8, ZDHHC7, ZDHHC8, ABHD17B, APOC3, ABHD17C, GLUL, ALOX12B, UGCG, APOL2, APOC2, ZDHHC22, PPM1B,
IRGM, APOE, NMT2, NOTUM, APOL3, DGAT2, APOA5, APOL6, APOL4, CTSD, ZDHHC19, ZDHHC2, ATG101, APOC1, PORCN, NMT1, ABCA1, GOLGA7, ZDHHC3, APOA4, ZDHHC17, ZDHHC12, MTTP, APOLD1, SVIP,
PIK3C3, SELENOK, CLIP3, APOL5
